# neuropeptide activity

Organism: Homo sapiens
Source: Harmonizome dataset GO Molecular Function Annotations 2025
Set type: molecular function
Association: gene-molecular function associations from curated gene annotations
Measurement: association by literature curation

Genes (28):
ADCYAP1, AGRP, CALCB, CORT, CPAMD8, CRH, ECRG4, GALP, GHRH, GPNMB, HCRT, NLRP3, NPFF, NPPA, NPVF, NPY, OXT, PARD3, PENK, PNOC, PPY, PRLH, PYY, QRFP, RIPK2,
SPX, UCMA, UCN

Link: http://amigo.geneontology.org/amigo/term/GO:0160041
